Transcription factor: PITX2 (paired like homeodomain 2)
Species: Homo sapiens
Database: ChEA3 tissue library, circulatory
Content: genes co-expressed with the factor in samples of this tissue

Co-expressed genes (300):
ARSI, COL11A1, CDK15, TRHDE, SPON2, LRP1B, HOXD13, ANO4, SLC22A3, ST6GALNAC5, SOD2P1, MANBA, PTK7, RP11-10G15.4, STXBP5L, VAT1L, CTD-2110K23.1, XYLT2, COQ10BP2, PABPC4L, ELOBP3, HOXA13, RP11-435I3.1, RGS21, PTPRN,
WDR86, KRTAP19-8, HOXC11, XRCC4, ZNF877P, KNDC1, AC010740.1, DEFB106B, KLHDC7B, SLC12A8, COL12A1, NALCN, XYLT1, TPST1, KRT19P2, AL031601.5, CTD-2269E23.4, SERPINB7, CTD-2278B20.1, USP17L15, POU3F2, OR4A19P, HS3ST3A1, AC171558.3, RP5-865E18.2,
RPL5P2, KCTD16, SCN2A, H3P26, RP11-815D16.1, RPS29P26, OSTN, STRA6, ITM2BP1, CTC-830E23.1, RP11-299A16.1, SOX1, RPL5P16, GABRQ, SARDH, GABRA5, NEO1, FZD7, GLIS1, RP11-170N16.2, TEX11, SNX25, HOXD10, IFNE, PRSS12,
ACTG1P18, HOXC12, DLEC1P1, GPC6, KIF26B, CLTCL1, HSD17B6, MME, COL3A1, RP11-296O14.2, COL5A1, BRINP3, SLC38A4, PRDX3P4, PHB1P13, PDZRN3, SCN9A, TGFBR1, SHC3, PRICKLE2, PTGES, TENM4, RP11-56L13.4, RBMX2P1, KRT8P46,
SNAI3, MRC2, VPS50, DSE, COL7A1, ASIC5, NCAM2, CHCHD3P2, GALNT12, RSPO2, FLRT3, KCNG1, RP11-510P12.1, AC124312.1, RP11-665C14.1, RP11-49I11.3, AF224669.3, RP11-10E6.1, NOTCH2, ABTB3, MOCOS, LRP11, RAP2CP1, CAMK2A, EMILIN1,
CTHRC1, ANTXR2, SLC22A17, MTCL3, SEMA3B, F10, HAPLN4, ENSAP3, ITGA4, COL5A2, RP11-1J11.1, KCNG2, SMR3A, PPP1R3C, NTN3, RP11-359B20.5, LAYN, WNT5A, KCNK13, PGM5P4, TIGD2, RPL12P20, P3H1, JDP2, TWSG1,
LUM, BDKRB2, ONECUT2, RPL7L1P9, TBC1D19, NOVA2, KCNMA1, CRISPLD2, ICAM5, TRPA1, P4HA1, AKIRIN1P1, IP6K3, SLC35D1, ABCC4, PTPRU, RP11-6B19.3, AZIN2, RP11-638D14.1, ENTPD4, ROR2, LAMC2, SMYD3, AQP11, MASP1,
ZNF69, FCF1P10, QSOX1, ADAM33, RP11-17P16.2, DGKI, IQSEC3, SNAP25, PRNP, ARHGEF40, TMEM117, GGT7, SLC30A5, IFNA1, RSPO1, NDST3, FIBIN, RP11-49I11.2, ADAM12, TBX3, IGFBP5, MEST, AP000860.2, OR7E47P, PRPH2,
ARHGEF25, SST, MESTP3, SLITRK6, RP11-491H9.3, NKX6-1, RTN1, HBE1, RIPOR3, CCDC33, SLC4A4, P4HA3, OR2M7, AC104389.2, FIBCD1, CHPF, FTLP16, HBBP1, CHSY3, RP11-478L17.1, SMPDL3A, AC007312.3, PC, RP11-2G1.2, RP11-399D15.1,
LMBRD2, TENT5A, EGFEM1P, B3GNT9, MTCYBP16, VWA1, ADAMTS8, ASS1P6, ITFG1, KIRREL1, GALNT18, GSTM5, YIPF5, PUDPP1, NBPF3, TBX2, TGFBI, CALY, TTC39CP1, HAS1, PANX1, VTN, RNF128, CDH11, ELANE,
TRBV7-9, SLC39A11, RP11-307N16.6, ADGRB2, SGCZ, CDX1, AC004945.1, PTGER1, SMIM10L2B, TRBV5-8, RPL29P19, DSG2, KCNE4, OSR2, ISL2, HS6ST1, GUCA1A, GRIA3, RP11-588D3.1, OLFML3, AMBP, IGF2R, ENPP7P5, FKBP4P1, CPA4,
SMIM3, RP11-338N12.1, GYG2, ADAMTSL1, AC016909.2, ZNF491, PODNL1, GNG5P1, SLC2A10, SNX30, TMEM190, COL16A1, MPZL1, P2RX1, CCDC8, PTPN13, SMIM43, CH17-13I23.2, RP1-172B20.6, FAT1, IFNA13, GNG10P1, JAKMIP3, SIL1, IARS1
